regulation of focal adhesion assembly
Homo sapiens, Gene Ontology annotations

Any process that modulates the frequency, rate or extent of focal adhesion formation, the establishment and maturation of focal adhesions.

Identifier: GO:0051893
Parent terms: is a regulation of cell-matrix adhesion; is a regulation of cell-substrate junction assembly
Regulates: regulates focal adhesion assembly
Child terms with annotated genes: positive regulation of focal adhesion assembly (25); negative regulation of focal adhesion assembly (20)
Aspect: biological process
Evidence codes: IBA biological aspect of ancestor; IDA direct assay; IEA electronic annotation; IGI genetic interaction; IMP mutant phenotype; ISS sequence or structural similarity; NAS non-traceable author statement; TAS traceable author statement

Genes annotated directly (29):
- LIMCH1 (LIM and calponin homology domains 1): involved in, IMP PMID:28228547; IBA
- ROCK1 (Rho associated coiled-coil containing protein kinase 1): involved in, TAS PMID:12778124; IEA
- VAPA (VAMP associated protein A): involved in, IDA PMID:32234213
- SLK (STE20 like kinase): involved in, IDA PMID:23128389
- CAMSAP3 (calmodulin regulated spectrin associated protein family member 3): involved in, IDA PMID:27693509
- VCL (vinculin): involved in, NAS PMID:15070891; IMP (occurs in lung endothelial cell) PMID:26923917
- ACTG1 (actin gamma 1): involved in, IMP (occurs in endothelial cell) PMID:25705373
- RHOD (ras homolog family member D): involved in, IEA
- LDB1 (LIM domain binding 1): involved in, ISS; IEA
- RHOA (ras homolog family member A): involved in, TAS PMID:18981818
- MACF1 (microtubule actin crosslinking factor 1): involved in, IDA PMID:27693509; ISS; IBA; IEA
- SLC9A1 (solute carrier family 9 member A1): involved in, TAS PMID:17565280
- CLASP2 (cytoplasmic linker associated protein 2): involved in, IEA
- PRKCA (protein kinase C alpha): involved in, IDA PMID:32234213
- DAPK3 (death associated protein kinase 3): involved in, IDA PMID:23454120
- CLASP1 (cytoplasmic linker associated protein 1): involved in, IMP (occurs in epithelial cell) PMID:24859005; IEA
- OSBPL3 (oxysterol binding protein like 3): involved in, IDA PMID:32234213
- PEAK1 (pseudopodium enriched atypical kinase 1): involved in, IDA PMID:23105102
- PTK2 (protein tyrosine kinase 2): involved in, TAS PMID:16919435; TAS PMID:19525103; IGI with CORO1C (occurs in intestinal epithelial cell) PMID:19913511
- GREM1 (gremlin 1, DAN family BMP antagonist): involved in, IEA
- PTPRA (protein tyrosine phosphatase receptor type A): involved in, ISS
- DUSP3 (dual specificity phosphatase 3): involved in, IMP PMID:28759036; IEA
- TLN1 (talin 1): involved in, NAS PMID:15070891
- IQSEC1 (IQ motif and Sec7 domain ArfGEF 1): involved in, IDA PMID:32234213
- GPM6B (glycoprotein M6B): involved in, IMP PMID:21638316
- ROCK2 (Rho associated coiled-coil containing protein kinase 2): involved in, TAS PMID:12778124; IEA
- CORO1C (coronin 1C): involved in, IGI with PTK2 (occurs in intestinal epithelial cell) PMID:19913511
- EPHA3 (EPH receptor A3): involved in, IDA PMID:11870224
- EFNA5 (ephrin A5): involved in, IDA PMID:11870224

Complexes and other annotated entities (1):
- Talin-1-Vinculin focal adhesion activation complex: involved in, NAS PMID:15070891

Further genes annotated to more specific terms (40):
- PPM1F (protein phosphatase, Mg2+/Mn2+ dependent 1F)
- FERMT2 (FERM domain containing kindlin 2)
- CFL1 (cofilin 1)
- PTEN (phosphatase and tensin homolog)
- PHLDB2 (pleckstrin homology like domain family B member 2)
- SMAD3 (SMAD family member 3)
- SDC4 (syndecan 4)
- HRG (histidine rich glycoprotein)
- RAB40C (RAB40C, member RAS oncogene family)
- SFRP1 (secreted frizzled related protein 1)
- SRC (SRC proto-oncogene, non-receptor tyrosine kinase)
- MAP4K4 (mitogen-activated protein kinase kinase kinase kinase 4)
- KDR (kinase insert domain receptor)
- CAPN2 (calpain 2)
- ABL1 (ABL proto-oncogene 1, non-receptor tyrosine kinase)
- CUL5 (cullin 5)
- COL16A1 (collagen type XVI alpha 1 chain)
- TEK (TEK receptor tyrosine kinase)
- ACVRL1 (activin A receptor like type 1)
- TSC1 (TSC complex subunit 1)
- THY1 (Thy-1 cell surface antigen)
- WNT4 (Wnt family member 4)
- RCC2 (regulator of chromosome condensation 2)
- DUSP22 (dual specificity phosphatase 22)
- THBS1 (thrombospondin 1)
- MYOC (myocilin)
- DLC1 (DLC1 Rho GTPase activating protein)
- VEGFA (vascular endothelial growth factor A)
- ANKRD28 (ankyrin repeat domain 28)
- RAC1 (Rac family small GTPase 1)
- S100A10 (S100 calcium binding protein A10)
- APOD (apolipoprotein D)
- DMTN (dematin actin binding protein)
- RNF7 (ring finger protein 7)
- FAM107A (family with sequence similarity 107 member A)
- ARHGAP6 (Rho GTPase activating protein 6)
- MMP14 (matrix metallopeptidase 14)
- NRP1 (neuropilin 1)
- PTPRJ (protein tyrosine phosphatase receptor type J)
- ITGB1BP1 (integrin subunit beta 1 binding protein 1)
